# PMC6274615 F1

Organism: Homo sapiens
Source: Enrichr library PFOCR Pathways 2023
Set type: genes read from a pathway figure of a published paper
Resource: https://pfocr.wikipathways.org/

Genes (11):
- ATM (ATM serine/threonine kinase)
- ATR (ATR checkpoint kinase)
- BAX (BCL2 associated X, apoptosis regulator)
- BID (BH3 interacting domain death agonist)
- CDK2 (cyclin dependent kinase 2)
- COP1 (COP1 E3 ubiquitin ligase)
- MDM2 (MDM2 proto-oncogene)
- MYC (MYC proto-oncogene, bHLH transcription factor)
- PERP (p53 apoptosis effector related to PMP22)
- PTEN (phosphatase and tensin homolog)
- TSC2 (TSC complex subunit 2)

Study: PMC6274615
